# act

Organism: Homo sapiens
Source: Harmonizome dataset GeneRIF Biological Term Annotations
Set type: biological term
Association: gene-biological term associations from literature-supported statements describing functions of genes
Measurement: association by literature curation

Genes (1300):
A2M, ABCA1, ABCA4, ABCB1, ABCC3, ABCC4, ABCC8, ABCE1, ABCG1, ABCG2, ABCG4, ABCG5, ABCG8, ABL1, ABL2, ABO, ACAT1, ACE, ACE2, ACKR1, ACKR3, ACSL6, ACVR1B, ADAM10, ADAM15,
ADAM17, ADAM9, ADGRB3, ADGRE5, ADH1B, ADIPOQ, ADIPOR1, ADRA2A, ADRA2C, AFP, AGER, AGT, AGTR1, AICDA, AIM2, AIPL1, AKR1B10, AKT1, AKT2, ALB, ALOX15, ALPP, ANGPT2, ANPEP, ANXA2,
ANXA6, APC, APCS, APEX1, APLP1, APLP2, APOA1, APOB, APOBEC3G, APOE, APOH, APP, AR, ARID3A, ARRB1, ARRB2, ASNS, ATF1, ATF3, ATF4, ATM, ATP2A2, ATP5F1A, ATRX, ATXN2,
ATXN7, AVPR2, AXIN1, B4GALT1, BACE1, BACE2, BAK1, BANK1, BARD1, BAX, BBC3, BCHE, BCL10, BCL11A, BCL2, BDKRB2, BDNF, BEST1, BEX2, BGN, BID, BIRC2, BIRC3, BIRC5, BIRC7,
BLM, BMF, BMI1, BMP2, BMP4, BMPR1A, BMPR2, BRAF, BRCA1, BRCA2, BSG, BST2, BTG3, BUB1B, C1GALT1, C4B, CACNA1B, CACNA1C, CACNB3, CADM3, CALB2, CALCA, CALCOCO2, CALM1, CALR,
CAMP, CASP1, CASP10, CASP2, CASP3, CASP8, CAT, CBFB, CC2D2A, CCAR2, CCDC134, CCDC85B, CCK, CCL2, CCL5, CCN2, CCN4, CCN5, CCN6, CCNA2, CCND1, CCR2, CCR5, CCR6, CCR9,
CD1B, CD209, CD274, CD4, CD40, CD40LG, CD44, CD55, CD69, CD80, CD81, CD86, CD9, CDA, CDC20, CDC42, CDC6, CDH1, CDH13, CDH4, CDH5, CDK4, CDKN1A, CDKN1B, CDKN1C,
CDKN2A, CDKN2AIP, CDKN2B, CEACAM1, CEBPA, CEBPB, CEBPD, CELF1, CENPA, CERK, CFTR, CGB3, CHAT, CHD1L, CHD5, CHEK1, CHEK2, CHFR, CHGB, CHI3L1, CHRM1, CHRNA4, CHRNA5, CHRNA7, CHUK,
CIDEB, CITED2, CKAP2, CLASP1, CLASP2, CLDN16, CLIP1, CLIP3, CLN6, CLU, CNP, CNR1, COL1A1, COL3A1, COMT, COPS5, CPD, CPSF6, CR1, CREB1, CREBZF, CRELD2, CREM, CRKL, CROT,
CRP, CRX, CRYAB, CRYGD, CSDE1, CSK, CSNK2B, CSPG4, CST3, CTBP1, CTCF, CTF1, CTNNB1, CTNNBIP1, CTNNBL1, CTNND1, CTSD, CTSH, CTSK, CTSL, CTSS, CXCL12, CXCL16, CXCL5, CXCL6,
CXCL8, CXCR1, CXCR2, CXCR3, CXCR4, CXCR6, CYBRD1, CYCS, CYP17A1, CYP19A1, CYP1A1, CYP1B1, CYP27B1, CYP2D6, CYP2E1, CYP3A4, DAPK1, DAXX, DAZL, DBN1, DCAF1, DCK, DCLRE1C, DCN, DCT,
DDAH2, DDIT4, DDR1, DDX5, DECR1, DEFA1, DEFB103B, DEFB4A, DES, DGKZ, DHX34, DIAPH1, DIXDC1, DKK1, DKK3, DLC1, DLGAP5, DLX5, DNA2, DNAJA3, DNAJB4, DNM1, DNM1L, DNMT1, DNMT3A,
DNMT3B, DOCK1, DOCK4, DPP10, DPP4, DRD1, DSG1, DSG2, DUSP1, DUSP14, DUSP21, DUSP3, DUSP6, DUT, DYNC1I1, E2F4, E2F7, E2F8, ECE1, EDIL3, EDN1, EDN2, EDN3, EFEMP2, EGF,
EGFR, EGLN1, EIF3E, EIF4A1, EIF4A2, EIF4A3, EIF4B, EIF4G1, EIF4H, ELANE, ELAVL1, ELN, EN2, ENG, ENO1, ENOSF1, ENPEP, ENPP2, EP300, EPHA2, EPOR, ERBB2, ERCC1, ERCC2, ERLIN2,
ERN1, ESM1, ESPL1, ESR1, ESR2, ESRRA, EXO1, EXT1, EXT2, EZH2, EZR, F11R, F13A1, F2R, F2RL1, F3, F5, F9, FADD, FANCA, FANCL, FAS, FASN, FBLN5, FBN1,
FBN2, FBP1, FBXW7, FCER1A, FCER2, FCGRT, FEN1, FERMT1, FERMT3, FGF2, FGF23, FGF4, FGFR2, FGFR4, FHL5, FIS1, FLNA, FLT1, FMNL1, FMO3, FMR1, FN3K, FN3KRP, FOS, FOSL1,
FOXA1, FOXL2, FOXM1, FOXO3, FOXP3, FPR2, FSHR, FST, FSTL1, FTO, FUS, FUT2, FUT4, FXN, FXYD4, FZD9, FZR1, G3BP1, G3BP2, GABARAPL2, GABRA2, GADD45G, GALNT1, GAS5, GATA1,
GATA2, GCH1, GCKR, GCLC, GDF15, GDF2, GDF9, GEN1, GFAP, GFER, GFRA1, GH1, GHR, GHRL, GJA1, GJA5, GJB2, GLB1, GLI1, GLUD1, GLUD2, GMNN, GNA12, GOLPH3, GOPC,
GP1BA, GPER1, GPX1, GRB2, GREM1, GSK3B, GSTM1, GSTO2, GSTP1, GSTT1, GTF3C1, GUCA1A, GUCY1A1, H2AX, HAMP, HAS2, HBEGF, HBFQTL2, HCRT, HCRTR1, HCST, HDAC3, HDAC6, HDAC9, HECA,
HEXIM1, HEY1, HFE, HHEX, HIF1A, HJV, HLA-C, HLA-DRA, HLA-DRB1, HLA-G, HMGA1, HMGB1, HMGCR, HMOX1, HNRNPA1, HNRNPD, HNRNPDL, HNRNPK, HOTAIR, HPRT1, HPSE, HPX, HRAS, HRH3, HRH4,
HSD11B1, HSD3B2, HSF1, HSP90AA1, HSPA4, HSPA5, HSPA9, HSPB1, HSPB8, HSPD1, HSPG2, HTOR, HTR1A, HTR2A, HTR2C, HTT, HUS1, IAPP, ICAM1, ID2, IDE, IFI16, IFN1@, IFNG, IFNL1,
IFNL2, IFT57, IGF1, IGF1R, IGF2, IGF2R, IGFBP2, IGFBP3, IGFBP7, IGHD3-3, IKZF1, IL10, IL12A, IL12B, IL13, IL15, IL17A, IL18, IL1A, IL1B, IL1R1, IL1R2, IL1RAP, IL2, IL21,
IL27, IL2RA, IL36R, IL37, IL4, IL5, IL6, IL6R, IL6ST, IL7, IL9, ILK, ING2, INHBA, INHBB, INHBC, INHBE, INPPL1, INS, INSR, IRF1, IRF4, IRF5, IRS1, IST1,
ITGA2, ITGAM, ITGAV, ITGB1, ITGB1BP1, ITGB2, ITGB3, ITGB3BP, ITGB6, JAK2, JUN, KBTBD7, KCNC4, KCNH1, KCNH2, KCNJ4, KDM5B, KDR, KHDRBS1, KIF1B, KIRREL2, KISS1, KL, KLF4, KLF6,
KLHL31, KLK1, KLK3, KLRK1, KMT2A, KPNA2, KRAS, KRIT1, KSR2, LARGE1, LAT, LBH, LCN2, LCOR, LCP1, LDHB, LEF1, LEP, LEPQTL1, LEPR, LGALS1, LGALS3, LGMN, LGR5, LHCGR,
LHX4, LIG3, LIG4, LINGO2, LIPC, LLGL1, LMBR1L, LNPK, LOX, LPAR3, LPAR5, LPIN1, LRP1, LRRC7, LRRFIP1, LTF, LUCAT1, MAD2L1, MAD2L1BP, MAFF, MAOA, MAP1LC3A, MAP2K1, MAP2K2, MAP3K1,
MAP3K12, MAP3K14, MAP3K5, MAP3K7, MAPK1, MAPK14, MAPK3, MAPK8, MAPK8IP1, MAPRE2, MAPT, MAX, MBL2, MC1R, MC2R, MCC, MCL1, MCM10, MCM2, MCM3, MCM4, MCM5, MCM6, MCM7, MCRS1,
MDM2, MDM4, MED29, MEFV, MELK, MFF, MICA, MICB, MIEF1, MIEF2, MIF, MIR1-1, MIR1-2, MIR100, MIR125A, MIR125B1, MIR1297, MIR130A, MIR137, MIR143, MIR145, MIR146A, MIR148A, MIR152, MIR155,
MIR15A, MIR15B, MIR16-1, MIR17, MIR181A2, MIR181D, MIR184, MIR195, MIR199A1, MIR199A2, MIR200A, MIR200C, MIR203A, MIR205, MIR21, MIR211, MIR221, MIR222, MIR223, MIR26A1, MIR26B, MIR30D, MIR31, MIR320A, MIR335,
MIR34A, MIR365A, MIR372, MIR375, MIR451A, MIR495, MIR502, MIR511, MIR542, MIR551A, MIR633, MIR655, MIR708, MIR92B, MIR99A, MIRLET7B, MIRLET7G, MITF, MKI67, MLH1, MLN, MLXIPL, MMP14, MMP2, MMP7,
MMP9, MOGS, MPG, MRE11, MRTFA, MSX2, MT-ND4, MT-ND5, MT1A, MTA1, MTHFR, MTOR, MUC1, MUC4, MUTYH, MVP, MXI1, MYB, MYBPC3, MYC, MYCN, MYH11, MYO18A, MYOC, MYOM1,
NAA10, NAA15, NBAS, NBL1, NBN, NCK1, NCOA3, NCOR2, NDE1, NDEL1, NDRG2, NEAT1, NEDD4, NEDD9, NF1, NFATC1, NFE2, NFE2L2, NFIC, NFKB1, NGF, NGFR, NKRF, NLRP3, NMB,
NMBR, NME1, NMS, NOB1, NOD2, NOP53, NOS3, NOTCH1, NPAS3, NPC1, NPC2, NPM1, NPPC, NPR3, NPSR1, NPY, NQO1, NR0B1, NR0B2, NR1H2, NR1I3, NR3C1, NRP1, NUB1, NUDT1,
NUDT12, NUDT15, NUDT5, NXNL1, NXNL2, OCLN, ODC1, OGG1, OIT3, OLR1, OPRPN, OSBPL11, OSBPL9, OSM, OSTN, OTOF, OTX1, OTX2, OXT, OXTR, P2RY12, PACRG, PADI4, PAEP, PAFAH1B1,
PAGR1, PAK2, PARG, PARK7, PARP1, PARP2, PAX5, PAX6, PBK, PCBP1, PCF11, PCLAF, PCMT1, PCNA, PCSK2, PCSK9, PDCD1, PDE5A, PDGFB, PDGFRB, PDIA3, PDPK1, PDX1, PEA15, PEBP1,
PECAM1, PER1, PF4, PF4V1, PFN1, PGR, PGRMC1, PHF8, PHOX2A, PHOX2B, PI4K2A, PIK3CG, PIM1, PIM2, PIN1, PINK1, PINX1, PKD1, PKP1, PKP3, PLA2G4A, PLAG1, PLAGL2, PLAU, PLCD3,
PLCD4, PLCE1, PLCG1, PLEKHG6, PLG, PLIN3, PLK1, PLN, PML, PNPLA3, POLB, POLL, PON1, POT1, POU2F2, POU4F2, PPARA, PPARG, PPARGC1A, PPIB, PPP1R1A, PPP6C, PQBP1, PRDX1, PRDX2,
PRDX3, PRDX4, PREX1, PRICKLE1, PRKAA1, PRKAR2B, PRKCA, PRKCB, PRKCD, PRKCSH, PRKCZ, PRKG1, PRKN, PRLR, PRMT1, PRMT3, PRNP, PROS1, PRSS1, PSAP, PSD4, PSEN1, PSIP1, PSMC3, PTBP1,
PTEN, PTGFR, PTGIS, PTGS2, PTH, PTHLH, PTK2, PTMA, PTN, PTP4A3, PTPA, PTPN1, PTPN11, PTPN2, PTPN22, PTPRG, PTPRT, PTTG1, QSOX1, RAB14, RAB1B, RAB36, RAB3A, RAB4A, RAB8A,
RAB9A, RABAC1, RABL2A, RAC1, RACK1, RAD21, RAD50, RAD51, RAD51B, RAD51C, RALA, RALBP1, RALGDS, RAN, RANBP9, RAP1A, RAP1GAP, RAPGEF3, RARA, RASSF1, RASSF10, RASSF5, RB1, RBFOX1, RBM10,
RBP4, RBPJ, RCHY1, RECQL4, REG1A, REG1B, REG4, REL, RELA, RELN, REN, REPIN1, REST, RET, RETN, RGMB, RGS1, RGS13, RGS2, RGS5, RHEB, RHOA, RIC3, RN7SK, RND3,
RNF34, ROCK1, RORA, RORC, RPA1, RPS18, RPS19, RRAD, RSAD2, RTN4, RUFY1, RUNX1, RUNX2, RXRA, S100A10, S100P, S1PR2, SAA1, SAA@, SAMD7, SAMHD1, SAV1, SCARB1, SCNN1A, SCNN1B,
SCNN1G, SCO1, SCRIB, SCUBE2, SCUBE3, SDF2L1, SECISBP2, SENP1, SERPINA3, SERPINB13, SERPINB5, SERPINE1, SET, SGSM1, SHBG, SHH, SHQ1, SIGLEC1, SIGMAR1, SIRT1, SIRT2, SIRT3, SIRT6, SKI, SKP2,
SLC2A9, SLC40A1, SLC6A3, SLC6A4, SLC8A2, SLC8A3, SLC9A3, SMAD4, SMAD5, SMAD7, SMARCA2, SMARCA4, SMARCAL1, SMN2, SMR3A, SMURF1, SMURF2, SNAI1, SNAI2, SNCA, SOCS1, SOCS3, SOD1, SORL1, SOS1,
SOST, SOX2, SOX6, SP1, SPAG8, SPARCL1, SPAST, SPI1, SPINK5, SPON1, SPP1, SPRED3, SPRN, SQSTM1, SRC, SRI, SRSF1, SRSF2, SRSF3, SRY, SS18, ST14, ST8SIA1, STAR, STARD3,
STAT1, STAT3, STAT4, STAT5A, STAT5B, STC1, STC2, STEAP3, STIM1, STK11, STK3, STK35, STRAP, STX8, STXBP3, SUMO2, SUMO3, SUMO4, SUZ12, SV2A, SYNE1, SYNE2, TAC1, TAC4, TAGLN,
TAL1, TAP1, TAP2, TARDBP, TAX1BP3, TBP, TBX2, TCF25, TCF3, TCF7L2, TDP1, TEAD3, TERC, TERF1, TERF2, TERT, TFAP2A, TFE3, TFF1, TFPI, TFPI2, TFR2, TGFB1, TGFBI, TGFBR1,
TGFBR2, TGM2, TGS1, THBS1, TIAM1, TICAM1, TLR2, TLR3, TLR4, TMBIM6, TMEM106B, TNF, TNFAIP3, TNFRSF10A, TNFRSF10B, TNFRSF11B, TNFRSF13C, TNFRSF6B, TNFRSF8, TNFSF10, TNFSF11, TNFSF12, TNFSF13B, TNFSF14, TNFSF15,
TNFSF4, TNIP1, TNNI3, TNPO3, TOM1L1, TOP1, TOP2B, TOPORS, TOR1A, TP53, TP63, TP73, TPD52, TPH2, TPRG1L, TPTE2, TREX1, TRGV9, TRIB2, TRIM38, TRIM45, TRIM5, TRMU, TRPC5, TRPV4,
TSG101, TSLP, TTR, TWIST1, TWSG1, TXN, TXNIP, TYK2, TYMS, UBD, UBE2C, UBE3A, UCP2, UCP3, ULBP2, ULK1, UMOD, UNC5C, UNC5D, USF1, USF2, USP22, USP39, USP50, UTRN,
VANGL2, VAV2, VDAC1, VDR, VEGFA, VEGFC, VEGFD, VIL1, VIM, VWF, WAS, WASF1, WASL, WDR26, WNT2, WNT5A, WRN, WWOX, XIAP, XPC, XPO1, XRCC1, XRCC3, XRCC4, XRCC6,
YAP1, YWHAE, YWHAZ, YY1, ZBTB1, ZBTB16, ZBTB18, ZBTB49, ZBTB7A, ZC3H12A, ZFP36, ZFPM1, ZNF217, ZNF318, ZNF322, ZNF366, ZNF383, ZNF418, ZNF436, ZNF469, ZNF540, ZNF569, ZNF57, ZNF606, ZNF649
